Organism: Homo sapiens
Source: Enrichr library Jensen TISSUES
Set type: genes or proteins expressed in a tissue or cell type
Resource: http://tissues.jensenlab.org/

Genes (11):
- AAR2 (AAR2 splicing factor)
- CA5B (carbonic anhydrase 5B)
- CD1A (CD1a molecule)
- GLS (glutaminase)
- HSA-MIR-3184-3P
- HSA-MIR-3184-5P
- MHRT (myosin heavy chain associated RNA transcript)
- NELFA (negative elongation factor complex member A)
- NLRP6 (NLR family pyrin domain containing 6)
- SCAI (suppressor of cancer cell invasion)
- TNNI3 (troponin I3, cardiac type)

Set: Aortic_valve
